microRNA set: MNDA
Species: Homo sapiens
Database: miEAA, miRTarBase mature

microRNAs (1):
- hsa-miR-26b-5p
